presumptive rhombomere 3
Danio rerio, FishEnrichr library Phenotype GeneRIF Predicted zscore

Set type: genes predicted for the term from their co-expression with genes already linked to it

Genes (104):
- ackr3b (atypical chemokine receptor 3b)
- ajuba (ajuba LIM protein)
- alcamb (activated leukocyte cell adhesion molecule b)
- arf1 (ARF GTPase 1)
- ascl1a (achaete-scute family bHLH transcription factor 1a)
- bms1 (BMS1 ribosome biogenesis factor)
- boc (BOC cell adhesion associated, oncogene regulated)
- ccndx (cyclin Dx)
- cdh2 (cadherin 2, type 1, N-cadherin (neuronal))
- cdkn1ca (cyclin dependent kinase inhibitor 1Ca)
- cdon (cell adhesion associated, oncogene regulated)
- cdx4 (caudal type homeobox 4)
- cemip2 (cell migration inducing hyaluronidase 2)
- cers2b (ceramide synthase 2b)
- col18a1a (collagen type XVIII alpha 1 chain a)
- cxcl12b (C-X-C motif chemokine ligand 12b)
- dbx1b (developing brain homeobox 1b)
- dkk1b (dickkopf WNT signaling pathway inhibitor 1b)
- dla (deltaA)
- dld (deltaD)
- dlx3b (distal-less homeobox 3b)
- dlx5a (distal-less homeobox 5a)
- dpy30 (dpy-30 histone methyltransferase complex regulatory subunit)
- e2f7 (E2F transcription factor 7)
- efnb2b (ephrin B2b)
- epha4a (eph receptor A4a)
- ephb4b (eph receptor B4b)
- ewsr1a (EWS RNA binding protein 1a)
- fezf2 (FEZ family zinc finger 2)
- fgf4 (fibroblast growth factor 4)
- fgf8a (fibroblast growth factor 8a)
- fgfr2 (fibroblast growth factor receptor 2)
- foxc1a (forkhead box C1a)
- foxc1b (forkhead box C1b)
- frem1b (Fras1 related extracellular matrix 1b)
- fzd2 (frizzled class receptor 2)
- fzd7a (frizzled class receptor 7a)
- fzd8a (frizzled class receptor 8a)
- gar1 (GAR1 ribonucleoprotein)
- gata5 (GATA binding protein 5)
- gbx2 (gastrulation brain homeobox 2)
- gli1 (GLI family zinc finger 1)
- gli2a (GLI family zinc finger 2a)
- gli2b (GLI family zinc finger 2b)
- gpc4 (glypican 4)
- greb1 (growth regulating estrogen receptor binding 1)
- gsc (goosecoid)
- her2 (hairy-related 2)
- her8a (hairy-related 8a)
- hes3 (hes family bHLH transcription factor 3)
- hoxb1a (homeobox B1a)
- hoxd4a (homeobox D4a)
- hspb1 (heat shock protein family B (small) member 1)
- igf2bp1 (insulin like growth factor 2 mRNA binding protein 1)
- ism1 (isthmin 1)
- jam3b (junctional adhesion molecule 3b)
- lamb1a (laminin subunit beta 1a)
- lfng (LFNG O-fucosylpeptide 3-beta-N-acetylglucosaminyltransferase)
- lft1 (lefty1)
- lft2 (lefty2)
- mdka (midkine a)
- meis3 (myeloid ecotropic viral integration site 3)
- meox1 (mesenchyme homeobox 1)
- msgn1 (mesogenin 1)
- myf5 (myogenic factor 5)
- net1 (neuroepithelial cell transforming 1)
- neurog1 (neurogenin 1)
- nkx2.7 (NK2 transcription factor related 7)
- nog1 (noggin 1)
- nog2 (noggin 2)
- notch3 (notch receptor 3)
- nr2e1 (nuclear receptor subfamily 2, group E, member 1)
- nrarpa (NOTCH regulated ankyrin repeat protein a)
- olig4 (oligodendrocyte transcription factor 4)
- pcdh18b (protocadherin 18b)
- pes1 (pescadillo ribosomal biogenesis factor 1)
- pitx3 (paired-like homeodomain 3)
- plod1a (procollagen-lysine, 2-oxoglutarate 5-dioxygenase 1a)
- qkia (QKI, KH domain containing, RNA binding a)
- rax (retina and anterior neural fold homeobox)
- ripply1 (ripply transcriptional repressor 1)
- rpl36 (ribosomal protein L36)
- rps19 (ribosomal protein S19)
- s1pr1 (sphingosine-1-phosphate receptor 1)
- sae1 (SUMO1 activating enzyme subunit 1)
- sec31a (SEC31 homolog A, COPII coat complex component)
- selenoh (selenoprotein H)
- serpinh1b (serpin peptidase inhibitor, clade H (heat shock protein 47), member 1b)
- sfrp5 (secreted frizzled-related protein 5)
- six3b (SIX homeobox 3b)
- smad1 (SMAD family member 1)
- smo (smoothened, frizzled class receptor)
- sox2 (SRY-box transcription factor 2)
- sox21a (SRY-box transcription factor 21a)
- sox32 (SRY-box transcription factor 32)
- sp9 (sp9 transcription factor)
- sulf1 (sulfatase 1)
- tfap2a (transcription factor AP-2 alpha)
- vangl2 (VANGL planar cell polarity protein 2)
- wls (Wnt ligand secretion mediator)
- wnt3 (wingless-type MMTV integration site family, member 3)
- wnt5b (wingless-type MMTV integration site family, member 5b)
- yap1 (Yes1 associated transcriptional regulator)
- ybx1 (Y box binding protein 1)
